Organism: Macaca mulatta
Source: Gene Ontology annotations
Aspect: cellular component
Evidence codes: IBA biological aspect of ancestor; IEA electronic annotation

Genes annotated directly (2):
- CHAF1B (chromatin assembly factor 1 subunit B): part of, IBA; IEA
- CHAF1A (chromatin assembly factor 1 subunit A): part of, IBA; IEA

GO term: CAF-1 complex
A conserved heterotrimeric protein complex that promotes histone H3 and H4 deposition onto newly synthesized DNA during replication or DNA repair; specifically facilitates replication-dependent nucleosome assembly with the major histone H3 (H3.1). In many species the CAF-1 subunits are designated p150, p60, and p48.
Identifier: GO:0033186
Synonyms: chromatin assembly factor 1 complex
Parent terms: is a protein-containing complex
